# resistance to chemicals (6-azauracil)

Organism: Candida albicans SC5314
Source: Candida Genome Database phenotype annotations

Genes whose perturbation gives this phenotype (1):
- GUA1 (GMP synthase (glutamine-hydrolyzing)): null, homozygous diploid, classical genetics PMID:20082641

Parent terms: is a resistance to chemicals
